Organism: Sus scrofa
Source: Gene Ontology annotations
Aspect: biological process
Evidence codes: IEA electronic annotation

Genes annotated directly (2):
- NPR2 (natriuretic peptide receptor 2): involved in, IEA
- TGFBR3 (transforming growth factor beta receptor 3): involved in, IEA

Further genes annotated to more specific terms (3):
EDN1, EDNRA, LHCGR

GO term: response to luteinizing hormone
Any process that results in a change in state or activity of a cell or an organism (in terms of movement, secretion, enzyme production, gene expression, etc.) as a result of a luteinizing hormone stimulus.
Identifier: GO:0034699
Synonyms: response to luteinizing hormone stimulus
Parent terms: is a response to gonadotropin; is a response to peptide hormone
Child terms with annotated genes: cellular response to luteinizing hormone stimulus (3)
